Organism: Mus musculus
Source: Gene Ontology annotations
Aspect: molecular function
Evidence codes: IEA electronic annotation; ISO sequence orthology

Genes annotated directly (2):
- Iscu: enables, IEA; ISO
- Glrx5 (glutaredoxin 5): enables, IEA

GO term: iron-sulfur cluster chaperone activity
Binding to an iron-sulfur cluster and delivering it to an acceptor molecule.
Identifier: GO:0140132
Synonyms: iron-sulfur cluster carrier activity
Parent terms: is a metallochaperone activity
